Organism: Homo sapiens
Source: ChEA3 tissue library, other lower GI
Content: genes co-expressed with the factor in samples of this tissue

Co-expressed genes (300):
HMGB3P24, ZNF311, ERG, TASL, CCDC190, FAM133DP, AC018463.4, RPL22P18, AC124914.3, RP11-24H1.1, CLEC14A, VIM2P, MIPEPP1, HMGN1P36, PRDX3P2, RBP5, PROX2, RP3-514P16.1, PHB1P15, RP11-805F19.4, CLEC19A, RP11-639F1.2, ALG1L12P, RPS26P11, KANK3,
HNRNPA3P1, RP11-330L19.2, TAC3, GARIN1B, ENO1P1, RP11-402G3.4, CNN2P8, PABPC1P9, AL049758.2, OR7E41P, RP11-598O8.1, CKS1BP6, RP4-781L3.1, RP11-334A14.2, RP13-228J13.5, RP11-405A12.1, ATP13A5, BMPR1AP2, ALG1L7P, RP11-33A14.3, CLUHP6, AC083875.2, RP11-347C12.12, ANKRD24, RPS3AP25,
RP11-110J1.2, KRT18P11, JAKMIP1, SCARF1, TRAV30, SPDYE11, RP11-488L18.3, DCST2, CTD-2135J3.4, PVRIG, RAB42P1, SNRPCP3, STAG3L5P, RP11-33O4.2, AC093106.4, RPL21P119, IPO7P2, NF1P5, FRMPD2B, FFAR4, ABCA17P, PTP4A2P1, CLDN8, BTK, HNRNPA1P22,
NPIPB7, CTD-2501B8.1, CYP51A1P2, PVALB, GIMAP1, RYKP1, AC023283.1, RPS3AP24, GPER1, NXPH3, RWDD4P2, MRGPRE, DCAF12L1, ADGRL4, C1GALT1C1L, RAC1P5, PACSIN1, AL354828.2, LRRC10, WDR97, RASIP1, ACTBP8, KB-1562D12.2, RPL23AP83, PCDH8,
PPM1N, GOLGA6L4, GLDN, KCNC2, CD34, TGIF2P1, CATSPERT, HMGN2P4, AK4P1, ZSCAN12P1, BNIP3P1, MTND4P12, CTNNAL1, FEM1AP2, GPR83, COX6B2, KRT37, RP11-777J24.1, KLK13, PCDHA13, ANKRD45, MTCYBP22, HPCA, TOMM20L, KRT8P40,
RPS3P6, ARHGAP42P5, ZDHHC8BP, USHBP1, GIMAP4, SOCS7, FBXW12, AC021016.7, MYRIP, SUPV3L1, MKNK1, RP11-255B23.1, GS1-309P15.4, MS4A2, CENATAC, DDX59, AC068522.4, AL031664.1, INSL3, CD84, RPS4XP11, RP11-352E6.2, LRIT2, GIMAP7, ARHGDIG,
NAP1L4P1, RP11-175P13.3, RP11-64K12.1, RPL21P28, TMPRSS11GP, KCNG2, RP11-530N7.2, OOSP2, RP11-340I6.5, RP3-472M2.2, FRG1JP, GLYR1, PHB1P19, CNTN5, CTB-133G6.1, DCLK3, LNP1, MYO18A, RP11-686D22.7, PLA1A, FAM124B, ZNF432, AC090958.1, CBX1P1, BCLAF1P2,
C2CD4C, AC015922.5, GPR27, ZSCAN5C, RPL12P12, TUBB2BP1, RP11-378G13.2, OR7E109P, ATP6V0A2, THRSP, MTCO1P2, RP11-20O24.4, SLC46A2, MBD4, SGO1P2, OR7K1P, RP11-21C4.5, NACAP5, GS1-388B5.3, MRGPRX4, PPIAL4D, RP11-170M17.2, AC008592.3, AC009506.2, RP11-329N22.2,
S100Z, FBXO39, SERPINE3, TPI1P4, TERF2IP, RP11-467L19.11, ST8SIA5, ELL2P1, SYT10, AC083899.1, LLNLF-187D8.1, TRBV18, AC111200.7, ZDHHC19, MTND2P40, CYP2D7, NDE1P2, RHOXF2B, SALL3, CTC-451P13.1, RP11-10D7.5, B3GNT2P1, HSFX1, RP11-360D2.2, RP1-281H8.3,
EPHX4, FHL5, MTND6P3, RP11-693N9.2, RP11-20I23.1, RP11-296O14.1, KATNBL1P2, LSMEM1, AK7, STX16-NPEPL1, ZNF812P, GOLGA8R, SEPTIN12, GPR171, GPR37, SRSF7, PLIN1, RBMX2P3, CSGALNACT1, EMCN, ABC7-42418200C9.1, GPR4, C1QL4, TAS2R38, RP11-706O15.8,
CLLU1-AS1, RP11-325P15.1, PRND, FAUP1, OR7E100P, DORIP1, SAXO5, TDRD10, RP1-228H13.2, RP11-788M5.3, EXOC3L1, KCTD6, HOXC4, GOLGA8T, EEF1A1P26, RP11-373E16.1, SHE, CNTF, RP11-763B22.11, BEX5, AFF2, SLC4A1APP1, PAK1IP1, AC013268.3, GAPDHP71,
ILDR2, RP11-163E9.1, KB-67B5.12, TRPM2, RP11-177C12.1, RMI2, RBMXL1, BRCC3, NDUFS5P1, CDH5, RP11-23E10.4, AC004967.7, RP11-253I19.4, TCAM1P, ELOBP4, PSORS1C2, PCDHA2, CTB-47B11.1, TUBG1P, MEOX1, MRPL50P2, SPDEF, PCDHB15, PALM2AKAP2, RP11-290H9.2

Transcription factor: LHX6 (LIM homeobox 6)
